mRNA transcription (GO:0009299)
Homo sapiens, miEAA, GO Annotations indirect mature

microRNAs (264):
hsa-let-7c-5p, hsa-miR-1-3p, hsa-miR-103a-2-5p, hsa-miR-106a-5p, hsa-miR-106b-5p, hsa-miR-10b-5p, hsa-miR-1207-5p, hsa-miR-1225-3p, hsa-miR-1228-3p, hsa-miR-1233-5p, hsa-miR-1236-5p, hsa-miR-124-3p, hsa-miR-1247-3p, hsa-miR-1249-5p, hsa-miR-125a-5p, hsa-miR-125b-1-3p, hsa-miR-125b-5p, hsa-miR-1264, hsa-miR-1276, hsa-miR-1285-3p, hsa-miR-1296-3p, hsa-miR-130a-3p, hsa-miR-130b-3p, hsa-miR-135a-3p, hsa-miR-142-5p,
hsa-miR-1468-3p, hsa-miR-149-3p, hsa-miR-150-3p, hsa-miR-150-5p, hsa-miR-151a-5p, hsa-miR-155-3p, hsa-miR-15a-5p, hsa-miR-15b-5p, hsa-miR-16-5p, hsa-miR-17-5p, hsa-miR-181a-5p, hsa-miR-181c-3p, hsa-miR-185-5p, hsa-miR-186-3p, hsa-miR-187-3p, hsa-miR-18a-5p, hsa-miR-1909-3p, hsa-miR-194-3p, hsa-miR-196b-3p, hsa-miR-197-3p, hsa-miR-1972, hsa-miR-19a-3p, hsa-miR-19b-3p, hsa-miR-200a-3p, hsa-miR-205-5p,
hsa-miR-20a-5p, hsa-miR-20b-5p, hsa-miR-21-5p, hsa-miR-2110, hsa-miR-2116-3p, hsa-miR-214-3p, hsa-miR-214-5p, hsa-miR-219a-1-3p, hsa-miR-221-3p, hsa-miR-222-3p, hsa-miR-223-3p, hsa-miR-224-5p, hsa-miR-23a-3p, hsa-miR-24-3p, hsa-miR-25-3p, hsa-miR-26a-1-3p, hsa-miR-26b-5p, hsa-miR-27a-3p, hsa-miR-28-3p, hsa-miR-28-5p, hsa-miR-298, hsa-miR-29a-3p, hsa-miR-29b-3p, hsa-miR-29c-3p, hsa-miR-300,
hsa-miR-301a-3p, hsa-miR-301b-3p, hsa-miR-302c-5p, hsa-miR-302f, hsa-miR-3065-5p, hsa-miR-30a-5p, hsa-miR-30b-5p, hsa-miR-30c-5p, hsa-miR-30d-5p, hsa-miR-30e-5p, hsa-miR-3143, hsa-miR-3165, hsa-miR-323a-3p, hsa-miR-324-5p, hsa-miR-330-3p, hsa-miR-335-5p, hsa-miR-338-5p, hsa-miR-340-5p, hsa-miR-342-3p, hsa-miR-34a-5p, hsa-miR-3529-3p, hsa-miR-3609, hsa-miR-3613-3p, hsa-miR-3654, hsa-miR-3663-3p,
hsa-miR-3666, hsa-miR-374b-3p, hsa-miR-374c-5p, hsa-miR-375-3p, hsa-miR-377-3p, hsa-miR-378a-3p, hsa-miR-378b, hsa-miR-378c, hsa-miR-378d, hsa-miR-378e, hsa-miR-378f, hsa-miR-378h, hsa-miR-378i, hsa-miR-3923, hsa-miR-3973, hsa-miR-3977, hsa-miR-422a, hsa-miR-4271, hsa-miR-4275, hsa-miR-4276, hsa-miR-4286, hsa-miR-4295, hsa-miR-4306, hsa-miR-4311, hsa-miR-4433b-3p,
hsa-miR-4434, hsa-miR-4437, hsa-miR-4471, hsa-miR-4510, hsa-miR-4516, hsa-miR-4524a-5p, hsa-miR-4524b-5p, hsa-miR-4528, hsa-miR-4531, hsa-miR-454-3p, hsa-miR-4642, hsa-miR-4644, hsa-miR-4645-3p, hsa-miR-4650-5p, hsa-miR-4651, hsa-miR-4674, hsa-miR-4682, hsa-miR-4697-3p, hsa-miR-4713-5p, hsa-miR-4715-5p, hsa-miR-4717-3p, hsa-miR-4725-3p, hsa-miR-4728-5p, hsa-miR-4735-5p, hsa-miR-4736,
hsa-miR-4760-3p, hsa-miR-4763-3p, hsa-miR-4786-5p, hsa-miR-4795-5p, hsa-miR-4797-5p, hsa-miR-485-5p, hsa-miR-491-5p, hsa-miR-4999-3p, hsa-miR-5002-3p, hsa-miR-5003-5p, hsa-miR-5009-5p, hsa-miR-504-5p, hsa-miR-505-5p, hsa-miR-513b-3p, hsa-miR-518c-3p, hsa-miR-5193, hsa-miR-5196-3p, hsa-miR-5197-5p, hsa-miR-519a-3p, hsa-miR-519b-3p, hsa-miR-519c-3p, hsa-miR-519d-3p, hsa-miR-520g-3p, hsa-miR-520h, hsa-miR-526b-3p,
hsa-miR-532-3p, hsa-miR-548ac, hsa-miR-548ah-5p, hsa-miR-548aj-5p, hsa-miR-548aw, hsa-miR-548az-5p, hsa-miR-548bb-3p, hsa-miR-548d-3p, hsa-miR-548f-5p, hsa-miR-548g-5p, hsa-miR-548h-3p, hsa-miR-548t-5p, hsa-miR-548x-5p, hsa-miR-548z, hsa-miR-5584-5p, hsa-miR-5587-3p, hsa-miR-5590-3p, hsa-miR-5693, hsa-miR-5702, hsa-miR-5703, hsa-miR-571, hsa-miR-576-5p, hsa-miR-583, hsa-miR-605-5p, hsa-miR-6071,
hsa-miR-608, hsa-miR-612, hsa-miR-6127, hsa-miR-6129, hsa-miR-6130, hsa-miR-6133, hsa-miR-622, hsa-miR-624-5p, hsa-miR-629-3p, hsa-miR-638, hsa-miR-6501-3p, hsa-miR-6504-3p, hsa-miR-6505-3p, hsa-miR-655-3p, hsa-miR-656-3p, hsa-miR-660-3p, hsa-miR-663a, hsa-miR-6715b-3p, hsa-miR-6722-3p, hsa-miR-6731-5p, hsa-miR-6749-3p, hsa-miR-6750-5p, hsa-miR-6751-5p, hsa-miR-6752-5p, hsa-miR-6756-5p,
hsa-miR-6760-5p, hsa-miR-6766-5p, hsa-miR-6776-3p, hsa-miR-6778-5p, hsa-miR-6780b-5p, hsa-miR-6785-5p, hsa-miR-6797-5p, hsa-miR-6803-5p, hsa-miR-6822-5p, hsa-miR-6825-5p, hsa-miR-6828-3p, hsa-miR-6835-5p, hsa-miR-6842-5p, hsa-miR-6844, hsa-miR-6867-3p, hsa-miR-6880-5p, hsa-miR-6882-5p, hsa-miR-6883-5p, hsa-miR-6884-3p, hsa-miR-6885-3p, hsa-miR-6892-3p, hsa-miR-7106-3p, hsa-miR-7110-5p, hsa-miR-7150, hsa-miR-759,
hsa-miR-767-3p, hsa-miR-769-5p, hsa-miR-8058, hsa-miR-8059, hsa-miR-8065, hsa-miR-8071, hsa-miR-8085, hsa-miR-8485, hsa-miR-92a-1-5p, hsa-miR-92a-2-5p, hsa-miR-92a-3p, hsa-miR-93-5p, hsa-miR-937-5p, hsa-miR-9500
